Organism: Homo sapiens
Source: Enrichr library DisGeNET
Set type: genes associated with a disease
Resource: https://www.disgenet.org

Genes (28):
- ACAD8 (acyl-CoA dehydrogenase family member 8)
- ADA2 (adenosine deaminase 2)
- BRAF (B-Raf proto-oncogene, serine/threonine kinase)
- BTNL2 (butyrophilin like 2)
- CLCA2 (chloride channel accessory 2)
- FLNB (filamin B)
- GPR162 (G protein-coupled receptor 162)
- HLA-B (major histocompatibility complex, class I, B)
- HLA-DRB1 (major histocompatibility complex, class II, DR beta 1)
- IL10 (interleukin 10)
- IL17D (interleukin 17D)
- IL2 (interleukin 2)
- IL22 (interleukin 22)
- IL4 (interleukin 4)
- LTA (lymphotoxin alpha)
- LY75 (lymphocyte antigen 75)
- MAGI1 (membrane associated guanylate kinase, WW and PDZ domain containing 1)
- MIF (macrophage migration inhibitory factor)
- NOD2 (nucleotide binding oligomerization domain containing 2)
- NXF1 (nuclear RNA export factor 1)
- PSMB8 (proteasome 20S subunit beta 8)
- SDHD (succinate dehydrogenase complex subunit D)
- SEC14L2 (SEC14 like lipid binding 2)
- SELE (selectin E)
- TBC1D24 (TBC1 domain family member 24)
- TNF (tumor necrosis factor)
- USO1 (USO1 vesicle transport factor)
- XIAP (X-linked inhibitor of apoptosis)

Set: Erythema Nodosum
